# xylan 1,4-beta-xylosidase activity

Organism: Rattus norvegicus
Source: Gene Ontology annotations
Aspect: molecular function
Evidence codes: IEA electronic annotation

Catalysis of the hydrolysis of (1->4)-beta-D-xylans so as to remove successive D-xylose residues from the non-reducing termini.

Genes annotated directly (1):
- Idua (alpha-L-iduronidase): enables, IEA

Identifier: GO:0009044
Parent terms: is a xylanase activity
